# Myc (Myc proto-oncogene, bHLH transcription factor) (part 5 of 7)

Organism: Mus musculus
Source: UniBind robust binding sites
Method: ChIP-seq peaks with a well-placed motif match, within 1000 bases of a transcription start site; from most of the collection's experiments

Genes with a site, most supported first, continued:
AI854703, ENSMUSG00000108117, Mir148a, Hoxa1, Hotairm1, ENSMUSG00000098537, Hoxa10, Ccser1, ENSMUSG00000097924, Wbp1, Gm44287, Cyp26b1, Aak1, 2610306M01Rik, Aplf, E230015B07Rik, ENSMUSG00000108010, Podxl2, ENSMUSG00000097462, Uba3, Setmar, Lmcd1, Cd9, ENSMUSG00000101162, Gm21814,
ENSMUSG00000085039, Relb, Irgq, Gm53033, Ceacam1, ENSMUSG00000084974, Zfp619, Zfp976, Klk10, Nr1h2, Emp3, Nipa1, ENSMUSG00000087834, Gm44738, Cpeb1, Zfand6, 2610206C17Rik, Bmal1, Vps35l, ENSMUSG00000108979, Gm45112, Cacng3, Sez6l2, Asphd1, Mir3103,
Chst15, Mki67, Ppp2r2d, Mapk1ip1, Inpp5a, Gatd1, Camsap3, Gm45044, ENSMUSG00000106670, Thsd1, Nrg1, Mtmr7, Vegfc, Wdr17, Gm16179, Gm32568, Sh2d4a, Gm10033, Mcm5, Ier2, Rpgrip1l, Fto, Cmtm4, Gm10722, Mir101c,
Amotl1, Fut4, Zfp26, Icam1, Spc24, Rab3d, Ei24, Clmp, Gm30373, Bud13, Mir5710, Mpi, Ulk3, Cplx3, Csk, Gm49334, Rora, Rfx7, Tmod2, Myo6, Plscr1, ENSMUSG00000101615, Gpr62, Hemk1, Naa80,
5830454E08Rik, Otud5, Slc35a2, Slc9a7, Cd99l2, Dxz4, Cited1, Hdac8, ENSMUSG00000081004, Magt1, Bhlhb9, Il13ra2, Tspyl2, Phka2, Ly96, Prim2, 1700001G17Rik, Col3a1, ENSMUSG00000105211, Inpp1, Plcl1, Spats2l, Sgo2a, Kansl1l, Ikzf2,
Rpl37a, Gm28294, Cops7b, Ugt1a7c, Slc45a3, Gm29103, Mdm4, Gm29257, Syt2, Ipo9, Pkp1, Gpr25, Cacybp, 4933417C20Rik, Ly9, Ptpn14, Kcnh1, Stxbp5, ENSMUSG00000112146, Phactr2, Slc18b1, Arg1, ENSMUSG00000112758, ENSMUSG00000046463, Mtres1,
Cd24a, Prdm1, Gm31763, Cdk1, Pttg1ip, Fstl3, Kiss1r, R3hdm4, Arhgap45, ENSMUSG00000089228, Onecut3, Ckap4, Slc6a15, Tmtc2, Tbc1d30, Srgap1, Avil, Gm48815, Gm52965, Myl6, Dbnl, Gm12052, Eml6, Bod1, Timd2,
Gm16170, 4930412M03Rik, Slc47a1, Ncbp3, Prpf8, Rilp, Ccl2, Cct6b, Zfp830, ENSMUSG00000083161, Slfnlnc, ENSMUSG00000085798, Itga3, Sp2, Krtap4-25, Hcrt, Tubg2, Itgb3, Tlk2, ENSMUSG00000099681, Cd300lb, Fads6, Notum, Ncoa1, Gm49326,
Asap2, Cmpk2, Clec14a, 5830428M24Rik, D830013O20Rik, Gm49654, Dcaf4, Flvcr2, Tmed8, Samd15, Gpr68, Tc2n, Fbln5, Trip11, ENSMUSG00000093579, Serpina3h, Clmn, Eml1, Gm19605, H3c11, Prss16, C230035I16Rik, H4c8, Gm11335, H4c4,
ENSMUSG00000085603, Serpinb9, Slc22a23, Wnk2, Isca1, ENSMUSG00000089875, Ube2ql1, Irx1, 9330111N05Rik, Gm4211, Ccnb1, Parp8, Fgf10, Thrb, Usp54, Stimate, Wdfy4, ENSMUSG00000115275, Gm15222, Klhl33, Trav13-2, Ajuba, Nfatc4, Gjb2, Xkr6,
Mlnr-ps, Gm10110, Sox21os1, Sox21, Zic2, 2610035F20Rik, Gm5468, Retreg1, Fbxo43, Zfpm2, Nrbp2, Ppp1r16a, Gpt, 1110038F14Rik, Mpst, Galr3, 8430426J06Rik, Tspo, Slc2a13, Slc38a4, Wnt1, Dnajc22, Gm49478, Slc11a2, Igfbp6,
Aaas, Gm36246, Mgrn1, Med15, Gsc2, AA914427, Rtn4r, Tango2, Fam131a, Fetub, Gm46560, Arhgap31, Robo2, Tmem50b, Rnaset2a, Gm49673, Zfp52, 9330136K24Rik, Zfp943, Zfp40, Prss41, ENSMUSG00000095396, Rnps1, D330041H03Rik, Neurl1b,
Stk38, ENSMUSG00000117592, H2-K1, Rnf5, C4b, Cdsn, ENSMUSG00000086867, Flot1, Rnf39, 1600014C23Rik, Tjap1, Dlk2, Gnmt, Ndc80, Mettl4-ps1, Spdya, Six2, Nol4, Cystm1, Dpysl3, Ctxn3, Gm45871, Cpt1a, Cd248, Slc1a1,
Frat1, Mir297a-3, Mir297a-4, Mir466l, Mir669i, ENSMUSG00000080686, ENSMUSG00000099246, Gm13387, C8g, Fbxw5, Prrc2b, Sh2d3c, ENSMUSG00000085201, Gm13474, Gm16523, Zeb2os, ENSMUSG00000098566, Upp2, Gm13565, Gca, Sp3os, Prkra, Itga4, Tfpi, Ube2l6,
Abtb2, Cd59a, Cdin1, Gm13977, ENSMUSG00000103562, Gm28183, Pak6, Gm5535, Acss1, E130215H24Rik, Scrt2, Gm14169, Slpi, Slc12a5, Bmp7, Gm20490, Gm14418, Gm14326, Mtg2, Polr3k, Mir3092, Mynn, Mir7008, Bltp1, Intu,
Platr4, Supt20, Plch1, Rarres1, Ntrk1, S100a6, Hipk1, Gm29572, Gm12500, Gpr88, Cdc14a, Snx7, ENSMUSG00000105057, Gm35986, Mcoln2, ENSMUSG00000048652, Ggh, Coq3, Bach2os, Gm11943, Frmpd1, Galnt12, Col15a1, Col27a1, Cntln,
Gm13286, ENSMUSG00000086074, Tusc1, Cyp2j6, Jak1, Pcsk9, 9630013D21Rik, Tmem125, Gm23540, Mycl, Mnmip1, Zfp362, Zcchc17, Rps6ka1, Sh2d5, Pink1, ENSMUSG00000098364, Fhad1, Pdpn, Gm20707, Gm13645, ENSMUSG00000086769, 9530036O11Rik, ENSMUSG00000107265, Ablim2,
Lgi2, Commd8, Slc4a4, ENSMUSG00000072769, A430073D23Rik, ENSMUSG00000086849, Clip1, Slc15a4, Gm43474, Rfc2, Nsun5, Gm42731, Fis1, Vgf, Gm43012, Mad1l1, Bhlha15, Gpr12, Gsx1, Gm42788, Gm15997, Tspan33, Agbl3, Dennd2a, Zfp956,
Gimap9, Aqp1, Loxl3, 1700003E16Rik, Wdr54, B230319C09Rik, Prokr1, H1f10, Gm5577, ENSMUSG00000106591, Gata2, Plxna1, ENSMUSG00000097693, 1810044D09Rik, Adamts9, Gm20705, Prok2, Gm26748, Gm43953, Hrh1, ENSMUSG00000093409, Iffo1, ENSMUSG00000030337, Ddx47, Mgp,
Arhgdib, Irag2, Ccdc106, Gm15510, ENSMUSG00000098900, ENSMUSG00000110105, Ube2m, Foxa3, Dmpk, Meiosin, Rabac1, Zfp383, Tyrobp, Rgs9bp, Gm30684, Prr12, ENSMUSG00000076036, Ftl1, ENSMUSG00000110350, Lysmd4, 1700112J16Rik, Furin, Homer2, Gm39043, Prss23,
Neu3, Tpp1, Zkscan2, Ypel3, ENSMUSG00000055323, Fuom, Gm26143, Pex11g, 9530052E02Rik, Atp11a, 2310008N11Rik, Frg1, Tlr3, Gm45542, Stox2, Hpf1, ENSMUSG00000110052, Fkbp8, Hsh2d, Rnf150, Cbln1, Gm2694, Rbl2, Usb1, Zfp319,
Cklf, Crispld2, Vps9d1, Spire2, Gm11168, Sesn3, Chordc1, Olfm2, Igsf9b, Gm27240, Gm47785, Slc37a2, Gm48081, Cenatac, ENSMUSG00000097604, Gm47271, Kif23, Glce, Mir5133, Coro2b, Map2k1, Gm10646, Gm20649, Mthfs, Adamts7,
Mrps22, Dzip1l, Shisa5, Gm33460, Gm47131, Gm47159, Clcn5, Gpkow, Tspan7, Gm14493, 5730405O15Rik, Elk1, C1galt1c1, Mtcp1, Brcc3, Cmc4, Gm14858, Tceal8, Tceal9, Adgrg2, Tcf24, ENSMUSG00000104025, Gm15818, D030040B21Rik, Efhc1,
Cracdl, Chst10, Gm29157, Gulp1, Osgepl1, Sumo1, Tns1, Sgpp2, Trip12, Fbxo36, Gm37447, ENSMUSG00000101662, Scly, Gm37772, Cxcr4, Cd55, ENSMUSG00000085526, Ptpn7, Gm28610, Rgs16, ENSMUSG00000102961, 4930523C07Rik, ENSMUSG00000104111, Serpinc1, Fmo1,
Mpzl1, Gm7626, Gm6345, Pea15a, Dusp23, Itpkb, ENSMUSG00000055676, Med23, Tspyl4, Traf3ip2, ENSMUSG00000111665, Gm35028, Mcu, ENSMUSG00000071280, Atoh7, Zwint, Itgb2, Syde1, ENSMUSG00000112021, Misp, Matk, Glt8d2, Nuak1, Gm47962, Rtcb,
Timp3, Gm48521, Galnt4, Gm48768, Dusp6, Gm9111, Arhgef25, Gm47200, ENSMUSG00000086499, Apon, Gm12592, Rnf215, Igfbp3, Gm12050, ENSMUSG00000086725, ENSMUSG00000045877, Gm37695, Gm25296, Med9, Med9os, Gm12304, Snord118, Chd3, Ybx2, Eral1,
Fam222b, Aldoc, ENSMUSG00000055072, Ap2b1, Mir21a, Nog, Tmem100, Col1a1, Srcin1, ENSMUSG00000086163, Hdac5, Mir8101, Baiap2, Gm11767, ENSMUSG00000085501, Cbr2, Sf3b6, Matn3, Greb1, Gm36495, Sh3yl1, Acp1, Scfd1, Gm47552, Lrr1,
Pigh, Gm47765, Gm30025, Isca2, Npc2, Zc2hc1c, Ggps1, Arid4b, ENSMUSG00000105433, Abt1, H4c1, Gmnn, ENSMUSG00000100022, ENSMUSG00000114525, Cd83, Atxn1, Syk, Mir6944, Slc25a48, Slc71a2, Zfp369, Nkd2, Mef2c, Ocln, Gm15326,
Gpx8, ENSMUSG00000094634, Psmd6, Dnajc9, Gm48004, Psmb5, Cdh24, Gm17606, Fam124a, ENSMUSG00000087652, Esd, 1700108F19Rik, Ccdc122, Lacc1, Gm41231, Slain1, ENSMUSG00000093192, Zic5, Ptger4, Basp1, Ankrd46, Tmem74, Gm9920, Arc, ENSMUSG00000099034,
Zfp707, Smpd5, Rac2, Poldip3, Rnu12, Asb8, ENSMUSG00000095635, Tfcp2, Rogdi, Pkp2, Tmem191, Fam246a, Tbx1, 2510002D24Rik, Gm28539, Magef1, Dgkg, Mb21d2, Senp7, Abi3bp, Gm49579, Arl13b, Mir802, Tagap, Gm34510,
Psmb1, Zfp960, Zfp994, Cldn9, Rhot2, Def6, Gm50017, Slc37a1, Zfp101, Rps18, Vps52, H2-Q4, ENSMUSG00000079505, Ppp1r18, H2-T24, Gm17080, Mir6976, Trerf1, Mdfi, Kif6, L3mbtl4, Gm20703, Myl12a, Gm49909, Rmdn2,
Epcam, Ston1, Zfp521, Asxl3, Mocos, Gm50265, Reep2, ENSMUSG00000118358, Cd14, Prelid2, Kcnn2, Cep120, Marchf3, Gm50352, Pstpip2, Pard6g, Zfp236, Gm10524, Gm37216, Pitpnm1, Tmem134, Fibp, Efemp2, Fam89b, Cdc42bpg,
ENSMUSG00000118047, Ifit3, Myof, Gm16027, Entpd7, Lzts2, Sfxn3, ENSMUSG00000092966, Itprip, Nebl, Notch1, Sardh, Gle1, Mir3154, Mir199b, ENSMUSG00000085397, Slc2a8, Dab2ip, Lrp2, Cd59b, Kcna4, Bdnf, Meis2, D330050G23Rik, Ltk,
Galk2, Fermt1, Ovol2, ENSMUSG00000084837, 3300002I08Rik, Tcf15, 6820408C15Rik, Zcchc3, Dusp15, Procr, Hnf4aos, Pfdn4, Ankrd60, Mir124a-3, ENSMUSG00000098051, Samd10, ENSMUSG00000088004, Myef2l, Gm38197, Sox2, Fgf2, Gm37170, Ptx3, Schip1, Bche,
Gask1b, ENSMUSG00000102191, Cd1d1, Dpm3, Chrnb2, Gm16048, Hmgb1-ps5, Tars2, Mrps21, C920021L13Rik, ENSMUSG00000095701, Gm42679, Gm43260, Gm43256, Slc6a17, Celsr2, ENSMUSG00000088185, Slc35a3, ENSMUSG00000093054, Fnbp1l, Neurog2, Adh7, Gm15540, Ssx2ip, Ak5,
Gm11844, Ttpa, ENSMUSG00000094344, Ndufb6, ENSMUSG00000082008, Arid3c, Aldh1b1, Trim14, Gm16731, Acer2, L1td1, Pars2, Yipf1, Dmrta2, ENSMUSG00000085256, Foxd2, Foxd2os, Tmem53, Armh1, Med8, Szt2, Bmp8b, Gm25323, Ago4, Fuca1,
Tcea3, Cplane2, Nppb, Cldn12, Sri, Kmt2e, Kcnh2, En2, Cenpa, Nkx1-1, Smim20, Albfm1, Slc26a1, Fbrsl1, Mn1, Ksr2, 4933404O12Rik, Ephb4, Tfr2, Ppp1r35, Zkscan1, Slc29a4, Tnrc18, Mtif3, Cdx2,
ENSMUSG00000107098, ENSMUSG00000106733, Tex26, Thsd7a, Tspan12, Gm30270, Klhdc10, ENSMUSG00000060411, Adck2, Fam131b, Gm25283, Herc3, Stambp, Nat8f2, Tgfa, Gm44206, Ninj2, Tapbpl, Tnfrsf1a, Zfp606, Rnf225, A930016O22Rik, Bcam, Gm26600, Hnrnpul1,
Catsperg1, Zfp30, Syne4, Hspb6, Mir9769, Lsr, Fam187b, Kcna7, Svip, Gm44755, ENSMUSG00000087896, Me3, ENSMUSG00000092071, Gm18943, Rnf169, Dennd2b, Spon1, Rras2, Prrt2, Zfp764, Gm43580, Ppfia1, ENSMUSG00000096999, Tpcn2, Unc5d,
Gm24580, Psd3, Gm20422, Abhd8, Inpp4b, Zfp423, Nkd1, Ces1e, Gm31036, Terb1, Tmem170, Cdh13, Osgin1, Gm27030, Gm45833, Cdh15, Spata2l, Gm26397, Nrp1, Mir1903, Icam4, Cdkn2d, St14, ENSMUSG00000103259, ENSMUSG00000110981,
Sorl1, Arhgef12, Zbtb16, Il18, 2310030G06Rik, 4930550C14Rik, Dnaja4, Igdcc3, Cgnl1, Sack1b, Gsta4, Htr1b, Me1, A330041J22Rik, 4930524O08Rik, Chst2, Slc38a3, P4htm, Cspg5, Eomes, Cck, Cdcp1, Ccr9, Slc6a20a, Gm17200,
Prickle3, Gm14703, Porcn, Lancl3, Bcor, Chst7, Usp11, Araf, Wdr44, Bcorl1, Zfp449, Ints6l, Taf1, Rtl5, Sh3bgrl, Rps6ka6, Fam199x, Rnf128, Morc4, Rbm41, Vcf2, Gm38223, Mir206, Lincmd1, Amer3,
ENSMUSG00000045815, Neurl3, Tbc1d8, Ercc5, Slc39a10, Cavin2, Tmem237, ENSMUSG00000097573, Unc80, Acadl, Ap1s3, Mff, ENSMUSG00000097564, A630001G21Rik, Asb1, Tfcp2l1, Rab29, Optc, Tmem183a, Gm28556, Ptgs2, Ptgs2os, BC034090, Fam20b, Cryzl2,
Rcsd1, Gm10522, Usf1, Igsf8, Slamf8, Esrrg, Gm37650, Cd46, B430219N15Rik, Tpd52l1, Dse, Mettl24, Crybg1, Lin28b, LOC100504180, ENSMUSG00000037747, Gm35721, Icosl, ENSMUSG00000112641, Gm47015, Abca7, ENSMUSG00000112326, Arl1, Gm4925, Gas2l3,
Ntn4, Gm48884, Alx1, Lgr5, Frs2, Gm35696, D930020B18Rik, Marchf9, Gm23664, Gm16229, Erbb3, Ormdl2, Sarnp, Limk2, Gas2l1, Ikzf1, ENSMUSG00000054450, Gm5038, Zfp867, Zkscan17, 4933439C10Rik, Mir6921, ENSMUSG00000083212, ENSMUSG00000081340, C78197,
Dlg4, Pfn1, Tekt1, 1700016P03Rik, Tmem98, Hnf1b, ENSMUSG00000084796, Nxph3, Npepps, Gm11592, Tns4, Kif18b, Psmd12, ENSMUSG00000085985, ENSMUSG00000020624, Kctd2, Atp5pd, Erln, Fbf1, St6galnac2, Wdr35, Slc66a3, Ttc6, Sec23a, Cdkl1,
Six4, Mnat1, Acot4, ENSMUSG00000113475, Fam161b, Coq6, Fcf1, Arel1, Rps6kl1, Fos, Kcnk13, Lgmn, Nudt14, Ptprn2, ENSMUSG00000096107, Akr1e1, ENSMUSG00000094772, Inhba, Pom121l2, Zfp322a, H3c6, Slc17a4, Gm47730, ENSMUSG00000114665, Gm48623,
Gm47586, Gm48894, Zfp85, Gm47469, Hexb, Gm5086, Gm34388, 2310005E17Rik, Gm54655, Abhd6, ENSMUSG00000089785, Ptprg, Thoc7, Gm48860, Gm2237, Nid2, Actr8, Glt8d1, Spcs1, Eaf1, Gm48917, Gm49038, Ndrg2, ENSMUSG00000040840, ENSMUSG00000100162,
Fgf9, Shisa2, Amer2, Ebpl, Dleu7, Gata4, Tnfrsf10b, Bmp1, Kbtbd6, Pou4f1, Dzip1, Farp1, Ranbp3l, Rgs22, ENSMUSG00000099958, ENSMUSG00000116120, Csf2rb, Gm10863, Baiap2l2, Ep300, ENSMUSG00000080527, ENSMUSG00000086424, ENSMUSG00000093394, ENSMUSG00000097068, Wnt10b,
Prph, 1110013H19Rik, Fignl2, Tarbp2, A930007A09Rik, Slc7a4, Gm49736, Gm9968, ENSMUSG00000102101, St3gal6, Gm49727, Fndc1, Dact2, Zfp160, Zfp54, Zfp995, ENSMUSG00000049124, Bak1, Grm4, Scube3, Lhfpl5, Gm18271, Tapbp, Psmb8, Tubb5,
ENSMUSG00000073394, Satb1, Plin3, Crb3, Gm9320, Myl12b, Galnt14, ENSMUSG00000086287, Camk4, ENSMUSG00000097710, Nrg2, Lox, Ablim3, St8sia5, ENSMUSG00000073532, Setbp1, ENSMUSG00000117888, Zfp516, Unc93b1, Gm50230, ENSMUSG00000093346, Ssh3, Rhod, 4930481A15Rik, Kcnk4,
Myrf, Slc16a12, Gm25268, Gm50196, Actr1a, Vwa2, A230108P19Rik, Gm13346, Apbb1ip, Med22, Rpl7a, Gm23969, Mapkap1, Morn5, Ndufa8, Nmi, Fign, Grb14, Klhl23, Dync1i2, Acp2, ENSMUSG00000086206, Tspan18, ENSMUSG00000075020, Ccndbp1,
Sema6d, Atp8b4, Sppl2a, Bub1, Mertk, Snrpb, Cpxm1, Rspo4, Trib3, Foxs1, Actl10, Bpi, Tox2, Gm14261, Gm14403, Gid8, Srms, Zc2hc1a, Slc10a5, Gm38303, ENSMUSG00000065361, ENSMUSG00000102505, Gpr160, Exosc9, ENSMUSG00000106000,
Mab21l1, Tm4sf4, Erich6, Shox2, Mlf1, Serpini1, Pdcd10, Gm26771, Gba1, Muc1, S100a7a, Ptgfrn, Gm43066, Wnt2b, Kcna3, Sort1, Gm12523, Elapor1, Gm42928, Gm43569, Gm4861, Gm43691, Ttll7, Ankrd13c, Mmp16,
Fut9, Gm11915, Aqp3, Trmt10b, Lexis1, ENSMUSG00000082613, Rasef, ENSMUSG00000085034, ENSMUSG00000073809, Gm12708, Hook1, 9530080O11Rik, Sgip1, C8a, Cimap2, Glis1, ENSMUSG00000092723, Zyg11a, Mir761, Gm12862, Gm8439, Cnr2, ENSMUSG00000088614, Luzp1, AB041806,
Epha2, Spen, Plod1, Hes2, Gabrd, Tmem240, 1500002C15Rik, Gm10463, Tmem129, Tacc3, Hgfac, Acox3, Evc, Msx1, Slc2a9, Rhoh, Art3, Fras1, Gm33370, Gm33100, Vamp9, Cds1, Gm43759, Ankrd13a, 4930515G01Rik,
Pop5, Bicdl1, Dtx1, 2210417A02Rik, Rfc3, Foxp2, Gm29591, Gm43800, Lrguk, Cald1, Tmem140, Mkrn1, Gm10244, Hoxaas2, Jazf1, Lsm5, Ndnf, Gm44145, Rtkn, Mir6374, ENSMUSG00000081669, Mir705, Gm44417, Arhgap25, Gm44198,
Gxylt2, Bhlhe40, 0610040F04Rik, Emc3, Fancd2, Atp6v1e1, Gm5112, Foxj2, Gm26826, Rad51ap1, Ferry3, 2310001H17Rik, Styk1, Mgst1, Prkcg, Cdc42ep5, Gm16306, Smim17, Ppm1n, Pinlyp, Map3k10, Zfp780b, Zfp14, Prodh2, Gm10640,
Tdrd12, Plekhf1, Zfp788, Mkrn3, Pgpep1l, Mesp1, Mesp2, Gm45203, Whamm, Kctd14, Ppme1, C2cd3, Gm45548, Trim68, Cavin3, Gm45667, Ppfibp2, Parva, Pagr1a, Tbc1d10b, Itgal, Prr14, Bub3, Mgmt, Msx3,
Phlda2, Nadsyn1, Rps23rg1, Fcor, Gm39121, Grtp1, Kbtbd11, ENSMUSG00000054247, Tnks, Ppp1r3b, Gm45469, Hpgd, Gm16178, Cpe, Lpl, Pbx4, Gm45546, Zfp617, Zfp961, Mir1668, Il27ra, Mast1, Cnep1r1, Cdh1, Tmed6,
Mlkl, Bcar1, Gm15655, Dynlrb2, ENSMUSG00000110459, ENSMUSG00000098560, Gm37497, Kcnk1, Gm10715, Maml2, Gm24067, Zfp810, Bmper, Gm38346, Tlcd5, Hinfp, Cxcr5, A830035O19Rik, Cadm1, Commd4, Pml, Plekho2, Pclaf, Csnk1g1, Snx22,
Anxa2, Pygo1, Cd109, Gm29164, Pls1, Zbtb38, Ephb1, ENSMUSG00000100346, Ppm1m, Dock3, ENSMUSG00000092963, Hyal3, Sema3f, Traip, Apeh, Klhdc8b, Ip6k2, Cmtm8, Gm47113, Syp, Hdac6, Pgrmc1, Akap17b, Ube2a, Lamp2,
Sash3, Pdzd4, ENSMUSG00000099126, Kantr, Sulf1, Rdh10, Gm38336, Vwa3b, Inpp4a, Lonrf2, Col5a2, Boll, ENSMUSG00000099707, Epha4, Gm28386, Spata3, 2810459M11Rik, Nppc, Ugt1a1, Gm28199, Cops9, Sned1, B230216N24Rik, ENSMUSG00000101791, Rab3gap1,
Cd55b, Cd55os, Lax1, Kdm5b, Gm4258, ENSMUSG00000099808, ENSMUSG00000100357, Lamc2, Gm38009, A830008E24Rik, Tdrd5, ENSMUSG00000103705, Gm37529, Dnm3, ENSMUSG00000066752, Nme7, Blzf1, Ildr2, ENSMUSG00000091393, Nos1ap, Dedd, Cd48, ENSMUSG00000103083, Ncstn, Copa,
Slamf9, Kif26b, Gm5533, Mia3, C130074G19Rik, Ect2l, 4930405J17Rik, E030030I06Rik, Slc2a12, Smlr1, Frk, Gm31992, Foxo3, ENSMUSG00000111293, ENSMUSG00000075162, D030045P18Rik, Chst3, ENSMUSG00000112592, Gm36750, Aifm2, Vpreb3, ENSMUSG00000112623, Plppr3, Fam174c, Gm49322,
Gm19989, 1700113H08Rik, Slc17a8, Plxnc1, Gm47725, ENSMUSG00000112242, Msrb3, ENSMUSG00000086522, Dtx3, F420014N23Rik, Mbd6, Slc39a5, Pik3ip1, Selenom, Mtfp1, Gm22123, Igfbp1, ENSMUSG00000085652, Gm16140, Leap2, Flii, Aldh3a1, Slc47a2, Pmp22, Borcs6,
ENSMUSG00000072809, Atp1b2, Shbg, Asgr1, Cxcl16, Zmynd15, Atp2a3, Vtn, Rab11fip4os1, ENSMUSG00000084969, Psmd11, Slfn9, ENSMUSG00000095969, ENSMUSG00000096205, Wfikkn2, Samd14, Gm22423, Osbpl7, Gm11574, Ppp1r1b, Mir6928, Nbr1, LOC666331, Fam20a, ENSMUSG00000085324,
Sstr2, Mgat5b, ENSMUSG00000085434, Mir338, Mir3065, ENSMUSG00000084983, Atp6v1c2, ENSMUSG00000113570, ENSMUSG00000118655, Tmem18, Gm16267, Coch, ENSMUSG00000096349, ENSMUSG00000020992, Dact1, 4930447C04Rik, Prkch, Churc1, Plek2, Rgs6, Aldh6a1, Lin52, Syndig1l, Ift43, ENSMUSG00000086689,
Ppp4r4, Bdkrb2, Bcl11b, Gm47474, Gm35413, Gm47507, H3c10, H4c12, H2bc9, Slc17a2, Gm22013, ENSMUSG00000086144, Ly86, Gm47731, Bmp6, Gmpr, Fgfr4, Dok3, B4galt7, Fbxl21, Zfp808, ENSMUSG00000096098, Gm55122, Bhmt, ENSMUSG00000097932,
ENSMUSG00000114282, Cenph, Gm15288, Mier3, Itga1, Gm49395, Nim1k, ENSMUSG00000114369, Cfap20dc, 4930455B14Rik, Rarb, Gm48162, Samd8, Cacna2d3, Il17rb, Chdh, Dnah1, Gm49217, 3425401B19Rik, Gm28651, Gm17110, ENSMUSG00000115410, Gch1, ENSMUSG00000021846, Gm49342,
Pnp, Slc7a7, 4931414P19Rik, Mir686, Gm49022, Ripk3, Zmym2, Ctsb, Extl3, ENSMUSG00000098365, Fhip2b, Kctd4, 4930431P22Rik, Mtrf1, Spry2, Gdnf, Ankrd33b, Gm32618, Fzd6, ENSMUSG00000097875, Rims2, Sntb1, ENSMUSG00000115332, Mfng, Bik,
Cdpf1, Celsr1, Cerk, Alg10, Mir7648, Amigo2, Krt80, Cbx5, Abat, Atf7ip2, Prm1, Aifm3, Gp1bb, Ehhadh, Liph, Rtp4, Mylk, E130310I04Rik, Parp14, B4galt4, Cldn14, Mx1, Dynlt1a, Rnaset2b, Gm49721,
Pde10a, Pnldc1, Dll1, Zfp760, Zfp947, Zfp944, Zfp758, Gm49092, Haghl, Ccdc78, Hmga1, Gm49774, Gm36199, ENSMUSG00000118295, ENSMUSG00000084600, Rasal3, Kank3, Zbtb22, H2-DMb2, Sapcd1, Ddah2, H2-Q10, Gm20447, Rpp21, Clic5,
Nfkbie, AI661453, Cimip3, Usp49, Slc25a41, Gm17168, Lama1, Emilin2, Lbh, Abcg8, Abcg5, Six3, Gm28528, Gm30117, Lama3, Zfp35, ENSMUSG00000103081, Arhgap26, Gm50397, ENSMUSG00000118074, ENSMUSG00000046487, Chsy3, Camk2a, Pdgfrb, Arhgef37,
Wdr7, Fech, Gm9926, Gm30889, Cyb5a, Top6bl, Actn3, Sipa1, Slc25a45, Nrxn2, Gm50343, Gm50345, Vwce, Slc15a3, Gm50277, Trpm6, Gda, Pip5k1b, ENSMUSG00000117979, Insl6, Gm50373, Pten, Mir107, Golga7b, ENSMUSG00000025194,
Mir6715, Pdzd8, Dennd10, ENSMUSG00000086430, Itih5, Gm26478, Il1rn, Sh3glb2, ENSMUSG00000094382, Pdcl, Acvr1, Dpp4, ENSMUSG00000109667, Chn1os1, Hoxd13, Cnot12, ENSMUSG00000085976, Trp53i11, Gm13889, Alkbh3os1, Gm10801, Caprin1, Them7, Pax6, Lin7c,
Grem1, Secisbp2l, Slc27a2, Smox, Prnp, Prn, Slc23a2, Cfap61, ENSMUSG00000079001, Necab3, Pxmp4, Mmp24, Wfdc12, Slc2a10, 1110018N20Rik, Taf4, 4921531C22Rik, Zfhx4, Pex2, Naaladl2, Gm5148, Gm37826, ENSMUSG00000102510, Gm26850, Sema4a,
Pmvk, Npr1, Gm42674, Pi4kb, Lysmd1, Scnm1, Arnt, Ctss, H4c14, Gm38227, Magi3, Sypl2, ENSMUSG00000105961, Rnpc3, 1700061I17Rik, Fabp2, Gm42514, Slc9b2, Gm16559, Gm42647, Usp33, Lrriq3, Fpgt, Negr1, ENSMUSG00000085084,
Ca8, ENSMUSG00000086071, Klhl32, Akirin2, ENSMUSG00000056412, Spink4, Myorg, Hint2, Coro2a, Gm26424, Hsdl2, Haus6, Cdkn2b, ENSMUSG00000076294, Dab1, Cdcp2, Dmap1, Kcnq4, Hpcal4, Bmp8a, Oprd1, ENSMUSG00000077323, Gm28872, Slc30a2, Pafah2,
Rap1gapos, Eif4g3, ENSMUSG00000078519, Pla2g2c, Ubxn10, Tmco4, Tmem51, Tmem51os1, Gm21411, Fbxo44, Fbxo2, Gm13203, Prxl2b, Gm20421, Sema3c, Gbx1, Garem2, 3110082J24Rik, Khk, Gm43809, Gm42858, Cc2d2a, Slit2, Pcdh7, Gm3716,
1700071G01Rik, Pdgfra, Gm34728, ENSMUSG00000045238, Gm17092, Gm19620, Hfm1, Crlf2, Gm42161, Selplg, Gm42797, Hnf1a, Tctn1, P2rx7, Kntc1, Rsrc2, ENSMUSG00000104932, Stx2, Nyap1, Gm42424, Elfn1, Fscn1, Rbakdn, Nptx2, Arpc1a,
Flt1, Gm15411, Flnc, Strip2, 2210408F21Rik, 2010310C07Rik, Gm7932, Fkbp14, Crhr2, Il12rb2, Reep1, ENSMUSG00000108371, Gm44202, Eva1a, Atp6v1b1, Ankrd53, 1700124L16Rik, Nat8f4, Gm44292, Wnt7a, ENSMUSG00000108804, Eogt, Arl6ip5, Frmd4b, Oxtr,
Slc6a13, Chd4, 4930417O13Rik, ENSMUSG00000100707, 5330439B14Rik, ENSMUSG00000087277, Gm44428, Resf1, Leng9, Gm15873, Zfp954, Gm44697, ENSMUSG00000108807, Mark4, Apoc2, Gm16184, Zfp114, Numbl, Zfp607a, ENSMUSG00000046958, ENSMUSG00000109049, Kcnc3, ENSMUSG00000109491, Dhdh, Lmtk3,
Entrep2, Igf1r, Slco3a1, ENSMUSG00000052629, ENSMUSG00000059146, 4933430H16Rik, Arnt2, Ddias, Prcp, Inppl1, Gm45399, Dnhd1, Nrip3, Cyp2r1, Gm45153, Gm45155, Gm23229, Acsm3, Sh2b1, Mylpf, Zfp689, B130055M24Rik, Gm44647, Abraxas2, Paox,
ENSMUSG00000110245, Mcf2l, F10, ENSMUSG00000099338, Adprhl1, Ank1, Sfrp1, Gm30692, ENSMUSG00000111594, Zfp868, Gm3336, Ano8, Tmem221, Jak3, Cacna1a, Gcdh, ENSMUSG00000106513, Snx20, Gm45427, Gnao1, Gm30606, Tk2, Ces2b, Pkd1l3, Fcsk,
Nudt7, Bco1, Zfp276, Gm15775, Gm10720, Alkbh8, Birc3, Gm23008, ENSMUSG00000097439, Adamts8, Gm48604, Mpzl2, Gm32742, Paqr5, Itga11, Pias1, Skor1, Rasl12, Lactb, Tex9, Rab27a, Scg3, Gm47795, Ddx43, ENSMUSG00000090724,
Plscr2, Pik3r4, Glyctk, Nicn1, Dalrd3, Trank1, 1700048O20Rik, Gm49343, Lars2, Kcnd1, Mbnl3, Gpc3, Tmem185a, Maged1, Slc7a3, Gm15138, Usp51, Reps2, Gm15201, Ofd1, Trappc2, Ogfrl1, Fam178b, ENSMUSG00000102231, ENSMUSG00000097083,
Gm16894, ENSMUSG00000041878, Gm17767, Mfsd6, Pgap1, Gm24942, ENSMUSG00000100437, Marchf4, Mir6351, Cyp27a1, Serpine2, Neu2, Ugt1a9, Rab17, Rnf152, Gm17634, Tmem37, Tmem163, Plekha6, Lgr6, Nav1, Lad1, Nr5a2, ENSMUSG00000077516, Colgalt2,
Gm46246, Adcy10, Rgs4, Cfap126, Fcer1g, Ppox, Arhgap30, F11r, Cd244a, ENSMUSG00000088813, Gm38155, ENSMUSG00000094131, Syt14, Hsd11b1, Gm38036, Esr1, Plagl1, Fuca2, Hivep2, Ccdc28a, ENSMUSG00000096977, Slc35d3, ENSMUSG00000097352, Vnn1, Gm48045,
Scml4, Duxf3, Ccdc138, Spock2, Fam241b, Cabcoco1, ENSMUSG00000111941, Ggt1, Mcm3ap, Ybey, Col18a1, Lrrc3, Mterf2, Igf1, Bltp3b, ENSMUSG00000112082, Gm34983, Gm28592, Gm48903, Saxo6, Gm38289, Avpr1a, Dctn2, Coxfa4l2, Apof,
Mir6914, Nabp2, Rdh5, Gm18755, Smtn, Rasl10a, Gm25142, Gm24036, ENSMUSG00000085091, ENSMUSG00000083990, Chac2, Nsg2, Gm12160, Sowaha, Glra1, Gm12247, Rasd1, Wrap53, Asgr2, Mir6926, ENSMUSG00000087398, Gm10392, Proca1, Rhbdl3, Slfn5,
Slfn10, Ccl9, ENSMUSG00000085972, Ankrd40cl, Mycbpap, Slc35b1, Gm29477, ENSMUSG00000078706, Dhx8, 4930417O22Rik, 2410004I01Rik, Nmt1, Plcd3, Acbd4, Fmnl1, ENSMUSG00000092371, ENSMUSG00000082706, Abca9, ENSMUSG00000087064, Evpl, Srp68, Cep295nl, Aatk, ENSMUSG00000093075, ENSMUSG00000043993,
Npb, Zfp750, Dnmt3aos, Hs1bp3, Gm48075, Osr1, 9530020I12Rik, ENSMUSG00000069755, 3110053B16Rik, Rps7, Pik3cg, Nkx2-1, ENSMUSG00000114028, Dhrs7, ENSMUSG00000112545, Slc8a3, Acot3, Gm40474, Acot5, Gm47447, Rnf113a2, Tgfb3, Gm48008, Gm48381, Gm48585,
ENSMUSG00000088789, Ckb, Crip1, 2810429I04Rik, Klf6, Gm30239, Gng4, Pou6f2, Pgbd1, ENSMUSG00000085788, H4c17, H2ac10, ENSMUSG00000105109, H3c7, H3c4, Dcdc2a, Irf4, Eci2, Nrn1, Dsp, ENSMUSG00000103789, Gm26688, Gm47781, Rnf144b, Susd3,
Nxnl2, Sema4d, ENSMUSG00000113737, ENSMUSG00000025867, Cxcl14, Kif27, Slc6a3, ENSMUSG00000114554, Rasgrf2, Polk, Cert1, Arhgef28, Gm47851, Gm48684, Fst, Gm47040, Gm47920, Gm49087, Psmc6, Gm49123, Rnase10, ENSMUSG00000105501, Zfhx2, Emc9, Atp12a,
Rnf17, ENSMUSG00000086486, Ephx2, Egr3, Serp2, Enox1, ENSMUSG00000053821, ENSMUSG00000088971, Slitrk5, Gm5089, ENSMUSG00000075465, Gm10250, Cdh18, ENSMUSG00000115641, Nipal2, Gm34150, Gm49282, Ncald, ENSMUSG00000115009, Gm7691, Ly6f, Ift27, Cdc42ep1, Slc25a17, Parvg,
Rabl2, Lrrk2, Adamts20, Tmem117, Vdr, AU021063, Krt18, Glis2, Vasn, Top3b, Rimbp3, Ahsg, Masp1, Gm45338, 9030404E10Rik, Cpn2, ENSMUSG00000096112, Gm15657, Kalrn, Sema5b, Btla, Pros1, Olig1, ENSMUSG00000116822, Mx2,
Gm41517, Zfp51, Gm49691, Gm7072, Kctd5, Msln, Gm50367, Prr35, D630044L22Rik, ENSMUSG00000088406, Adamts10, ENSMUSG00000089189, Gm19412, ENSMUSG00000083522, Dhx16, Gabbr1, Cul9, ENSMUSG00000103753, Gm17133, Epb41l3, E330032C10Rik, Ehd3, Cox7a2l, Haao, ENSMUSG00000117414,
Gm26612, Gm22542, Gm1976, Psma8, Dsc2, Zscan30, ENSMUSG00000080529, Pcdh1, ENSMUSG00000086600, Prdm6, Mir378a, Atp8b1, Oacyl, Pmaip1, Gnal, BC031181, Gm50313, 2010010A06Rik, Gm26014, Ndufs8, Ptprcap, Ehbp1l1, Gm16538, Malat1, Vps51,
ENSMUSG00000118280, Cd5, A430093F15Rik, Ms4a6b, Pcsk5, Aldh1a7, Kank1, Papss2, Cyp2c68, Blnk, Morn4, ENSMUSG00000092250, Sec31b, Lbx1, Oga, Slc68a1, Cfap58, Adra2a, Hspa12a, Sfxn4, ENSMUSG00000087485, Cacna1b, Tubb4b, Slc34a3, Prrt1b,
9330198N18Rik, Prrx2, Garnl3, Ggta1, Gm13511, Ppp6c, Marchf7, Ppig, Erich2, Erich2os, Hoxd9, Gm28793, Pde11a, Or12e13, Nr1h3, Pacsin3, Lrp4, ENSMUSG00000075036, Api5, Fjx1, Cat, Tcp11l1, Elp4, Immp1l, Emc7,
Thbs1, Gm13986, Ankrd63, Rhov, Dll4, Itpka, Tmem62, ENSMUSG00000105465, Ppip5k1, Spg11, Nphp1, Chchd5, Gm24451, AU019990, Crnkl1, Thbd, Cst7, Tspyl3, Trp53inp2, ENSMUSG00000074629, Tldc2, Gm826, Ada, Cd40, Gm14260,
Cyp24a1, Gm16796, ENSMUSG00000087382, ENSMUSG00000074521, Lama5, Gm42693, Trpc3, ENSMUSG00000054779, Mgst2, Cog6, Sertm1, P2ry1, Lxn, Gm3513, Fga, Gm37025, Fcrl1, Prcc, Rhbg, ENSMUSG00000104333, Gm15264, Selenbp1, H2bc21, Cimap3, ENSMUSG00000106093,
Pde5a, Gm43010, Etnppl, Cenpe, Gm42822, ENSMUSG00000105396, Bmpr1b, Gm42705, Gm43408, Gipc2, ENSMUSG00000097293, Pigk, Lyn, Penk, ENSMUSG00000085996, Sdcbp, ENSMUSG00000085558, ENSMUSG00000087049, Rngtt, Gm11934, Cnr1, Il11ra1, Sit1, ENSMUSG00000087142, Gm12493
